Organism: Homo sapiens
Source: HGNC gene groups

Members (1):
- NR6A1

Gene group: Nuclear receptor subfamily 6 group A (NR6A)
Identifier: HGNC group 2081
Parent terms: subgroup of Nuclear hormone receptors (NR)
